# PMC7041686-JCB 201904048 DataS1.xlsx-XBP1 Gene Signature-IRE1b Negatively Regulates IRE1a Signaling In Response To Endoplasmic Reticulum Stress XBP1

Organism: Homo sapiens
Source: Enrichr library Rummagene transcription factors
Set type: gene sets mined from supplementary tables of open-access papers
Resource: https://rummagene.com/

Genes (19):
- GPR3 (G protein-coupled receptor 3)
- SRP68 (signal recognition particle 68)
- MANF (mesencephalic astrocyte derived neurotrophic factor)
- OSBP (oxysterol binding protein)
- NR4A3 (nuclear receptor subfamily 4 group A member 3)
- SP1 (Sp1 transcription factor)
- SEC24D (SEC24 homolog D, COPII component)
- RHEBL1 (RHEB like 1)
- RBM39 (RNA binding motif protein 39)
- ARMCX3 (armadillo repeat containing X-linked 3)
- GOSR2 (golgi SNAP receptor complex member 2)
- RAB24 (RAB24, member RAS oncogene family)
- SRPRA (SRP receptor subunit alpha)
- SEC61A1 (SEC61 translocon subunit alpha 1)
- PDIA4 (protein disulfide isomerase family A member 4)
- SIK2 (salt inducible kinase 2)
- DHDDS (dehydrodolichyl diphosphate synthase subunit)
- MRPS18B (mitochondrial ribosomal protein S18B)
- FOXRED1 (FAD dependent oxidoreductase domain containing 1)

Study: PMC7041686
